Organism: Homo sapiens
Source: ChEA3 tissue library, skin
Content: genes co-expressed with the factor in samples of this tissue

Co-expressed genes (300):
CEP170B, DVL1, HSF1, SCRIB, REXO1, TRABD, GNB2, ZNF777, MICALL1, CLUH, TMEM259, TRAF7, MAP7D1, RNF126, NELFB, ZNF205, KLF16, GSK3A, MOGS, STRN4, FZR1, DDX54, PACSIN3, ERF, ADAM15,
CAPN1, HGS, SBF1, SCAF1, EPS8L2, DGKZ, SF3A2, IRAK1, PPDPF, RHOT2, TOLLIP, MINK1, RPS6KA4, SLC75A1, TBL3, PPP6R1, FBRS, FLII, NAPRT, RALY, CPTP, ZNF653, SH3BP1, UPF1, MROH6,
ATXN7L3, DAZAP1, GIPC1, ARRDC1, CNOT12, TLE5, TTLL12, OPLAH, CIZ1, ATXN2L, ATP13A2, CSNK1G2, EPN1, KLC2, RAB35, ARHGDIA, SIN3B, ZNF865, SACK1H, NSMF, SERINC2, ZNF787, RANGAP1, DUS1L, RAD23A,
RABL6, FKBP8, GRK2, YKT6, ZC3H3, SGTA, MARK2, ELMO3, CAPN15, DNAJC5, GTPBP6, CBLC, HDGF, CDK16, NHSL3, AGRN, PTBP1, STK11, SSH3, AXIN1, PLXNB2, U2AF2, BAG6, FSCN1, CDC34,
FURIN, VARS1, TSSK6, STARD3, HOMER3, NDOR1, PTPN23, ZNF282, WIZ, CDC42EP1, ATAD3A, SREBF2, FPGS, PLCB3, PHRF1, SH3GL1, AGAP3, FBRSL1, CLSTN1, LONP1, INO80E, CIC, PPP1R14B, PWWP2B, AKT1S1,
MTA2, RELA, DOCK6, UBALD1, MFN2, DOHH, RBM42, MED25, TMEM250, R3HDM4, MARK4, STUB1, CHMP1A, ADRM1, DCAF15, TELO2, TMEM102, FOXK2, VPS37C, CDC37, CTDNEP1, MIB2, RAB1B, PIEZO1, SENP3,
SLC27A4, MTA1, UBE2J2, ZMYND19, ZBTB45, STXBP2, NFKBIL1, ZDHHC18, CRTC2, CASKIN2, PFN1, SOX15, CLPTM1L, PSMD3, POLRMT, EFNB1, TPD52L2, PFKL, SLC2A4RG, CORO1B, DHX34, CHTF8, ESRRA, CSK, MGAT4B,
CCDC61, USF2, FBXL19, TBC1D9B, SART1, APH1A, EVI5L, EFHD2, PITPNM1, SLC52A2, GRK6, AP1B1, MAPKAPK2, RNF167, MRPL4, GIT1, REEP4, LEMD2, EPHB4, PDLIM4, INTS1, SYMPK, MAP2K2, ANAPC2, TSR3,
RAB5C, GPC1, PRPF19, GMEB2, RASSF7, NCLN, PPP1R16A, OTUD5, KHSRP, RP11-2C24.9, MID1IP1, COPE, SIRT6, AP2A1, DLST, TMUB1, CARD10, VASP, ARHGEF18, RAB11B, SLC9A1, SLC25A39, NFE2L1, SLC7A5, CNOT3,
CC2D1A, SEMA3F, RPL28, PPAN, BCL9L, SHKBP1, SRC, OGDH, ATG4D, TMEM63B, PLCH2, CNKSR1, XAB2, DUS3L, PTGES2, MLF2, COASY, SH3GLB2, PLCD3, FBXL6, BCR, PKP3, SGSM3, TRIP10, CLASRP,
LRRC75B, PDAP1, PRRG2, KIF1C, INF2, ADAT3, IMPDH1, WASH7P, PNPLA2, KCTD5, NEURL4, CBARP, ZDHHC5, BCL2L1, CCDC9, TSC22D4, EIF5A, BTBD2, RIN1, GNA11, ZFPM1, BAIAP2, MBD1, ARHGEF1, HIRA,
SCYL1, RNF187, PRKCSH, SHARPIN, MBD3, GNA15, PPP2R5B, LAD1, GJB3, WDR18, SPINT1, ZNF316, TAGLN2, MDFI, TBC1D2, IRX4, GUK1, IER2, SBNO2, SFN, CCDC124, MED24, ALDH4A1, TMEM184B, LRRC73

Transcription factor: ZNF598 (zinc finger protein 598, E3 ubiquitin ligase)
